# vascular endothelial growth factor receptor-1 signaling pathway

Organism: Mus musculus
Source: Gene Ontology annotations
Aspect: biological process
Evidence codes: ISO sequence orthology

The series of molecular signals initiated by a ligand binding to a vascular endothelial growth factor receptor-1 (VEGFR-1) on the surface of a target cell, and ending with the regulation of a downstream cellular process, e.g. transcription.

Genes annotated directly (1):
- Flt1 (FMS-like tyrosine kinase 1): involved in, ISO

Identifier: GO:0036323
Synonyms: FLT1 signaling pathway; VEGFR-1 signaling pathway; VEGFR1 signaling pathway
Parent terms: is a vascular endothelial growth factor receptor signaling pathway
